Gene set: Morphine
Species: Homo sapiens
Database: Enrichr library IDG Drug Targets 2022
Set type: protein targets of a drug or compound
Resource: https://drugcentral.org/

Genes (11):
- SLC22A1 (solute carrier family 22 member 1)
- OPRM1 (opioid receptor mu 1)
- DRD5 (dopamine receptor D5)
- DRD4 (dopamine receptor D4)
- OPRD1 (opioid receptor delta 1)
- DRD1 (dopamine receptor D1)
- OPRK1 (opioid receptor kappa 1)
- SIGMAR1 (sigma receptor chaperone 1)
- DRD2 (dopamine receptor D2)
- OPRL1 (opioid related nociceptin receptor 1)
- DRD3 (dopamine receptor D3)
